# phosphatidylinositol-mediated signaling

Organism: Rattus norvegicus
Source: Gene Ontology annotations
Aspect: biological process
Evidence codes: IBA biological aspect of ancestor; IDA direct assay; IEA electronic annotation; ISO sequence orthology; NAS non-traceable author statement; TAS traceable author statement

The series of molecular signals in which a cell uses a phosphatidylinositol-mediated signaling to convert a signal into a response. Phosphatidylinositols include phosphatidylinositol (PtdIns) and its phosphorylated derivatives.

Genes annotated directly (12):
- Ptafr (platelet-activating factor receptor): involved in, IDA PMID:16920964
- Asph (aspartate-beta-hydroxylase): involved in, ISO
- Mtmr14 (myotubularin related protein 14): involved in, IBA; IEA; ISO
- Grm5 (glutamate metabotropic receptor 5): involved in, TAS PMID:15758184
- Igfbp1 (insulin-like growth factor binding protein 1): involved in, TAS PMID:11942857
- Pik3cd (phosphatidylinositol-4,5-bisphosphate 3-kinase, catalytic subunit delta): involved in, IBA; IEA
- Irag1 (inositol 1,4,5-triphosphate receptor associated 1): acts upstream of or within, ISO
- Pik3cg (phosphatidylinositol-4,5-bisphosphate 3-kinase, catalytic subunit gamma): involved in, IEA
- Pik3c2a (phosphatidylinositol-4-phosphate 3-kinase, catalytic subunit type 2 alpha): involved in, IBA; IEA
- Pik3c2b (phosphatidylinositol-4-phosphate 3-kinase, catalytic subunit type 2 beta): involved in, IBA; IEA
- Minpp1 (multiple inositol-polyphosphate phosphatase 1): involved in, NAS PMID:9359836
- Plch1 (phospholipase C, eta 1): acts upstream of or within, ISO

Genes annotated directly: involved in, IBA (15):
- Pik3ca (phosphatidylinositol-4,5-bisphosphate 3-kinase, catalytic subunit alpha)
- Plcb3 (phospholipase C beta 3)
- Plcg1 (phospholipase C, gamma 1)
- Pik3c3 (phosphatidylinositol 3-kinase, catalytic subunit type 3)
- Plcl1 (phospholipase C-like 1)
- Pi4kb (phosphatidylinositol 4-kinase beta)
- Plcl2 (phospholipase C-like 2)
- Pi4ka (phosphatidylinositol 4-kinase alpha)
- Plcb1 (phospholipase C beta 1)
- Plcb4 (phospholipase C, beta 4)
- Pik3cb (phosphatidylinositol-4,5-bisphosphate 3-kinase, catalytic subunit beta)
- Plcg2 (phospholipase C, gamma 2)
- Plcb2 (phospholipase C, beta 2)
- Plce1 (phospholipase C, epsilon 1)
- Pik3c2g (phosphatidylinositol-4-phosphate 3-kinase, catalytic subunit type 2 gamma)

Identifier: GO:0048015
Synonyms: phosphatidylinositol-mediated signal transduction; phosphatidylinositol-mediated signalling; phosphoinositide-mediated signaling; phosphoinositide-mediated signalling
Parent terms: is a intracellular signal transduction
